microRNA set: multiple sclerosis deregulated
Species: Homo sapiens
Database: miEAA, Published Diseases mature

microRNAs (347):
hsa-let-7a-3p, hsa-let-7b-3p, hsa-let-7b-5p, hsa-let-7c-5p, hsa-let-7d-5p, hsa-let-7e-5p, hsa-let-7f-1-3p, hsa-let-7f-2-3p, hsa-let-7f-5p, hsa-let-7g-5p, hsa-let-7i-3p, hsa-let-7i-5p, hsa-miR-1-3p, hsa-miR-101-5p, hsa-miR-103a-3p, hsa-miR-105-3p, hsa-miR-106a-5p, hsa-miR-107, hsa-miR-10b-3p, hsa-miR-1178-3p, hsa-miR-1183, hsa-miR-1184, hsa-miR-1200, hsa-miR-1202, hsa-miR-1203,
hsa-miR-1204, hsa-miR-1206, hsa-miR-1207-3p, hsa-miR-1207-5p, hsa-miR-122-5p, hsa-miR-1225-5p, hsa-miR-1226-3p, hsa-miR-1228-3p, hsa-miR-1228-5p, hsa-miR-1229-3p, hsa-miR-1234-3p, hsa-miR-1237-3p, hsa-miR-1238-3p, hsa-miR-1244, hsa-miR-1249-3p, hsa-miR-1255a, hsa-miR-1256, hsa-miR-1258, hsa-miR-125b-1-3p, hsa-miR-125b-2-3p, hsa-miR-126-5p, hsa-miR-1260a, hsa-miR-1264, hsa-miR-1267, hsa-miR-1270,
hsa-miR-1272, hsa-miR-1275, hsa-miR-1282, hsa-miR-1284, hsa-miR-1285-3p, hsa-miR-1287-5p, hsa-miR-129-2-3p, hsa-miR-1290, hsa-miR-1294, hsa-miR-1295a, hsa-miR-1297, hsa-miR-1301-3p, hsa-miR-1303, hsa-miR-1306-3p, hsa-miR-130a-3p, hsa-miR-130a-5p, hsa-miR-130b-3p, hsa-miR-130b-5p, hsa-miR-1322, hsa-miR-133a-3p, hsa-miR-136-3p, hsa-miR-138-1-3p, hsa-miR-138-2-3p, hsa-miR-140-5p, hsa-miR-142-3p,
hsa-miR-142-5p, hsa-miR-145-5p, hsa-miR-1469, hsa-miR-146a-3p, hsa-miR-146a-5p, hsa-miR-146b-3p, hsa-miR-1470, hsa-miR-148a-3p, hsa-miR-148a-5p, hsa-miR-150-5p, hsa-miR-151a-5p, hsa-miR-152-3p, hsa-miR-1538, hsa-miR-1539, hsa-miR-15a-3p, hsa-miR-15b-5p, hsa-miR-16-1-3p, hsa-miR-17-5p, hsa-miR-181a-3p, hsa-miR-181a-5p, hsa-miR-181d-5p, hsa-miR-182-5p, hsa-miR-1827, hsa-miR-184, hsa-miR-186-5p,
hsa-miR-187-5p, hsa-miR-188-3p, hsa-miR-18a-3p, hsa-miR-18b-5p, hsa-miR-1908-5p, hsa-miR-190a-5p, hsa-miR-190b-5p, hsa-miR-191-3p, hsa-miR-1912-3p, hsa-miR-1913, hsa-miR-1914-3p, hsa-miR-1914-5p, hsa-miR-192-3p, hsa-miR-192-5p, hsa-miR-193a-3p, hsa-miR-193b-3p, hsa-miR-194-5p, hsa-miR-195-3p, hsa-miR-195-5p, hsa-miR-196a-3p, hsa-miR-196a-5p, hsa-miR-197-3p, hsa-miR-198, hsa-miR-199a-5p, hsa-miR-19b-2-5p,
hsa-miR-200a-5p, hsa-miR-202-3p, hsa-miR-208b-3p, hsa-miR-20a-3p, hsa-miR-20b-5p, hsa-miR-212-3p, hsa-miR-214-3p, hsa-miR-218-5p, hsa-miR-219a-2-3p, hsa-miR-22-3p, hsa-miR-22-5p, hsa-miR-221-3p, hsa-miR-221-5p, hsa-miR-223-3p, hsa-miR-223-5p, hsa-miR-224-5p, hsa-miR-24-3p, hsa-miR-26a-2-3p, hsa-miR-26a-5p, hsa-miR-26b-5p, hsa-miR-27b-3p, hsa-miR-27b-5p, hsa-miR-28-5p, hsa-miR-296-5p, hsa-miR-299-3p,
hsa-miR-29b-2-5p, hsa-miR-29c-3p, hsa-miR-301b-3p, hsa-miR-302a-3p, hsa-miR-302b-3p, hsa-miR-302c-5p, hsa-miR-302f, hsa-miR-30a-5p, hsa-miR-30c-2-3p, hsa-miR-30c-5p, hsa-miR-30d-3p, hsa-miR-30d-5p, hsa-miR-30e-3p, hsa-miR-30e-5p, hsa-miR-320c, hsa-miR-323a-3p, hsa-miR-323a-5p, hsa-miR-328-3p, hsa-miR-330-3p, hsa-miR-331-3p, hsa-miR-335-5p, hsa-miR-337-5p, hsa-miR-339-5p, hsa-miR-33b-3p, hsa-miR-342-3p,
hsa-miR-34a-5p, hsa-miR-34c-3p, hsa-miR-363-3p, hsa-miR-365a-3p, hsa-miR-367-3p, hsa-miR-369-3p, hsa-miR-369-5p, hsa-miR-370-3p, hsa-miR-371a-5p, hsa-miR-373-3p, hsa-miR-373-5p, hsa-miR-374b-5p, hsa-miR-378a-3p, hsa-miR-379-3p, hsa-miR-379-5p, hsa-miR-382-5p, hsa-miR-383-5p, hsa-miR-421, hsa-miR-422a, hsa-miR-425-5p, hsa-miR-432-5p, hsa-miR-433-3p, hsa-miR-448, hsa-miR-450b-3p, hsa-miR-451a,
hsa-miR-452-3p, hsa-miR-454-3p, hsa-miR-455-3p, hsa-miR-455-5p, hsa-miR-484, hsa-miR-485-5p, hsa-miR-486-3p, hsa-miR-487a-3p, hsa-miR-488-3p, hsa-miR-488-5p, hsa-miR-489-3p, hsa-miR-491-5p, hsa-miR-493-5p, hsa-miR-494-3p, hsa-miR-496, hsa-miR-497-5p, hsa-miR-499a-3p, hsa-miR-501-3p, hsa-miR-501-5p, hsa-miR-502-3p, hsa-miR-504-5p, hsa-miR-505-5p, hsa-miR-509-3p, hsa-miR-512-3p, hsa-miR-512-5p,
hsa-miR-513a-3p, hsa-miR-513a-5p, hsa-miR-513b-5p, hsa-miR-513c-5p, hsa-miR-515-3p, hsa-miR-516a-3p, hsa-miR-516b-5p, hsa-miR-517c-3p, hsa-miR-518b, hsa-miR-518c-5p, hsa-miR-518e-5p, hsa-miR-519e-5p, hsa-miR-520c-3p, hsa-miR-520d-3p, hsa-miR-520f-3p, hsa-miR-522-3p, hsa-miR-524-3p, hsa-miR-525-5p, hsa-miR-526b-3p, hsa-miR-541-5p, hsa-miR-545-3p, hsa-miR-548a-5p, hsa-miR-548d-3p, hsa-miR-548d-5p, hsa-miR-548h-5p,
hsa-miR-548j-5p, hsa-miR-548l, hsa-miR-548m, hsa-miR-551a, hsa-miR-551b-3p, hsa-miR-553, hsa-miR-556-3p, hsa-miR-558, hsa-miR-559, hsa-miR-570-3p, hsa-miR-572, hsa-miR-573, hsa-miR-574-3p, hsa-miR-576-3p, hsa-miR-577, hsa-miR-578, hsa-miR-580-3p, hsa-miR-581, hsa-miR-582-3p, hsa-miR-582-5p, hsa-miR-585-3p, hsa-miR-586, hsa-miR-588, hsa-miR-589-3p, hsa-miR-589-5p,
hsa-miR-590-3p, hsa-miR-593-3p, hsa-miR-599, hsa-miR-604, hsa-miR-609, hsa-miR-610, hsa-miR-613, hsa-miR-614, hsa-miR-615-5p, hsa-miR-619-3p, hsa-miR-620, hsa-miR-621, hsa-miR-624-5p, hsa-miR-625-5p, hsa-miR-626, hsa-miR-627-5p, hsa-miR-628-5p, hsa-miR-629-5p, hsa-miR-633, hsa-miR-636, hsa-miR-641, hsa-miR-643, hsa-miR-644a, hsa-miR-647, hsa-miR-648,
hsa-miR-650, hsa-miR-651-5p, hsa-miR-653-5p, hsa-miR-654-3p, hsa-miR-657, hsa-miR-658, hsa-miR-659-3p, hsa-miR-662, hsa-miR-663a, hsa-miR-663b, hsa-miR-664a-3p, hsa-miR-665, hsa-miR-675-5p, hsa-miR-7-1-3p, hsa-miR-7-2-3p, hsa-miR-7-5p, hsa-miR-744-3p, hsa-miR-766-3p, hsa-miR-767-3p, hsa-miR-769-3p, hsa-miR-769-5p, hsa-miR-875-3p, hsa-miR-875-5p, hsa-miR-876-3p, hsa-miR-876-5p,
hsa-miR-877-5p, hsa-miR-885-3p, hsa-miR-888-3p, hsa-miR-891a-5p, hsa-miR-892a, hsa-miR-9-3p, hsa-miR-922, hsa-miR-924, hsa-miR-92a-1-5p, hsa-miR-92a-3p, hsa-miR-92b-5p, hsa-miR-93-5p, hsa-miR-936, hsa-miR-938, hsa-miR-939-5p, hsa-miR-942-5p, hsa-miR-943, hsa-miR-95-3p, hsa-miR-96-5p, hsa-miR-98-5p, hsa-miR-99a-3p, hsa-miR-99b-5p
